Organism: Homo sapiens
Source: ChEA3 tissue library, muscle
Content: genes co-expressed with the factor in samples of this tissue

Co-expressed genes (300):
KDELR2, MTHFD1L, TMEM214, SEC61A1, SEC24D, GNB1, GANAB, XPO6, TLCD3A, IMPDH1, PPP1R18, TAGLN2, DEGS1, CDR2, UBE2Z, ALDH18A1, KDELR1, ANKS6, ELOVL5, C11orf24, SIGMAR1, DAP, ZDHHC9, SERP1, ACLY,
GORASP2, GNAI2, ACTR2, RAB5C, COL1A2, SLC35A2, CREB3L2, AIDA, ARCN1, GLT8D1, RNPEP, TMED9, SH3PXD2B, SLC1A5, TMEM248, CDR2L, JOSD1, ATP1B3, SLC71A2, SH3GL1, HM13, CMTM6, LRRC59, SLC7A1, SLC35C1,
CDC42EP1, AMPD2, MARVELD1, GARS1, SND1, SHISA5, BET1L, ARF3, SLC25A22, MYD88, PRELID1, PYCR1, XBP1, STT3A, CERCAM, PEF1, NUS1, PTPN9, MCUB, ARHGDIA, TGOLN2, POFUT2, PABPC1, EDEM1, RRBP1,
ALG2, KIF3C, SHKBP1, PRAF2, SLC16A13, PTBP1, GNA12, KLF16, TMEM43, TP53, SRSF9, EXT2, AP3S1, CAP1, AFAP1, ELOVL1, TOR1A, MTPN, SURF4, MPZL1, ADSS2, FAF2, ABL1, RAB35, TLCD1,
SLC25A1, ZYX, DCTD, TPD52L2, RGS19, SFXN3, PRRC1, PRKCD, GMPPA, GNG12, CLSTN1, RIC8A, SEC63, CHPF2, ARF6, PIAS3, VANGL1, MBTPS1, TMEM184B, WASF2, ARF4, COPG1, RHOA, SCAMP4, STX5,
PLD2, ERLIN1, ATP6AP2, PARVA, BMP1, TBC1D10A, CYFIP1, P3H3, TUBA1C, TULP3, ACTG1, PI4K2A, HSPA13, RNF24, SEC23B, ARFIP2, TRAF3, PXDC1, SLC25A43, GPR107, MAGED1, MTMR2, CERS2, BAX, SLC9A1,
PCK2, TSHZ3, RAB11FIP5, NDST1, RUSF1, IP6K1, CD276, PGRMC1, LOX, SLC39A1, UBE2J1, CANT1, YWHAB, YWHAH, ADAMTS2, PHETA2, COLGALT1, GALNT10, UNC45A, TFE3, TFG, NADK, TMEM54, PXDN, EHD2,
PRPS2, MSN, NCSTN, RAB34, MYO9B, TMEM87B, PDCD6IP, CAMKK2, DDOST, PLOD3, SLC39A7, TRAM1, MOGS, AP2M1, MBOAT7, TPBG, SRP72, TRAF7, RELL2, APMAP, TRPV4, SEPTIN8, GNL1, TRAM2, KDELR3,
POGLUT3, SLC35B2, ROBO3, ALDH1L2, VAT1, ARPC1B, LMF2, FSTL1, LPCAT1, TGFB1, MGAT1, GPRIN1, TM9SF1, FKBP1A, SYDE1, CORO1C, SCAMP2, PRKCSH, SLC6A9, SLC35B3, NLGN2, SHC1, SPRED2, FOXD1, GDI1,
MYOF, RCC2, LASP1, CKAP4, MAPK7, FXYD5, CAPN5, SGPP1, VAV2, SPTLC1, COPA, NT5DC2, CCDC74B, CDC50A, GLIS2, RP2, SARS1, SNAPC2, TNFRSF10B, FUCA2, TMEM39A, LRP11, CEP170B, UNC119B, PIEZO1,
FCHSD1, B4GALT1, SSR1, PLBD2, DPM2, SEC31A, VKORC1, PSAT1, FKBP10, MRC2, SEPTIN2, FN1, PLXNA3, VAMP7, COPB1, MYO1C, RAB1A, PLOD1, TBL2, PDIA3, YDJC, KIRREL1, COL1A1, XPOT, SF3B2,
PACC1, RPN2, STX2, POFUT1, POLR2A, TMEM263, PLXND1, CHST14, GMDS, TPGS2, GNB2, MYDGF, ATF6B, CD151, NEK6, NAT9, SLC71A1, QSOX2, LRRC8A, GLI2, PFKL, SLC52A2, SLC10A3, SEC24A, RBP5

Transcription factor: ELF4 (E74 like ETS transcription factor 4)
